Gene set: KEGG_MEDICUS_REFERENCE_NRG_ERBB2_ERBB3_PATHWAY_RAS_ERK_SIGNALING
Species: Homo sapiens
Database: MSigDB 2026.2.Hs, KEGG MEDICUS pathways
Description: Pathway Definition from KEGG: NRG -- ERBB3 -- ERBB2 -> (SHC+GRB2) -> SOS -> RAS -> RAF -> MEK -> ERK. NRG-ERBB2/ERBB3 pathway (RAS-ERK signaling). Pathway ID: N01874. Pathway type: Reference. Pathway class: nt06543 NRG-ERBB signaling.
Exact source: N01874

Members (18):
ARAF, BRAF, ERBB2, ERBB3, GRB2, HRAS, KRAS, MAP2K1, MAP2K2, MAPK1, MAPK3, NRAS, NRG1, NRG2, RAF1, SHC1, SOS1, SOS2
